Regulator: mmu-miR-331-3p
Species: Mus musculus
Database: RegNetwork

Targets (296):
5330439B14Rik, 6820408C15Rik, Abcf2, Abhd17a, Acp7, Acvr1, Adam19, Adarb2, Adcy9, Adgrg5, Adgrl3, AI661453, AI836003, Alx4, Ankrd13b, Ankrd34a, Ankrd52, Ap2a1, Aqp3, Arf5, Arhgap39, Asxl1, Atoh8, Atp1b4, Atxn7l1,
Atxn7l3, AW554918, B4galt2, B4galt5, Bag1, Barhl1, Bcl2l1, Bcl7c, Bcl9l, Bltp2, Brpf1, Brsk1, C1ql3, Ca11, Cacna1e, Cadm3, Camk1d, Camk2a, Camkk1, Carmil3, Casc3, Cask, Ccdc13, Ccdc181, Ccdc22,
Ccdc88b, Cdk5r2, Celsr2, Cenpb, Chpf2, Chtf8, Clec4f, Clptm1, Cnnm1, Cnnm4, Cnot3, Cntnap4, Cplx2, Cpsf2, Crb3, Crct1, Creld1, Cs, Cxxc5, Cyhr1, Daam2, Dag1, Dctn3, Ddo, Dlgap4,
Dlk2, Dnajb1, Dnajb5, Dnajc7, Dpf2, Duox1, E2f1, Ebf3, Edc4, Efna4, Emx1, Enkd1, Ensa, Epb41, Erf, Erg28, Etv3, Evc2, Faim2, Fam53b, Fam78b, Fbxl19, Fbxo41, Fgf16, Fndc4,
Fosl1, Fpgs, Frem2, Furin, Fxr2, Fzd5, Ggt7, Gigyf1, Gli3, Gls2, Gm7932, Gmeb2, Gmppb, Gnb2, Gpr39, Gprc5d, Gramd1b, Grk5, Hexa, Hif1an, Hmbox1, Hoxc4, Icam5, Igf2bp2, Ikbkg,
Impdh1, Ints3, Ipo4, Itpr3, Jade1, Jade2, Kcmf1, Kcna2, Kcna5, Kcne4, Kcne5, Kcnq2, Kdelr1, Klhdc7a, Kmt5c, Kpna6, Krt71, Lasp1, Lgi3, Lmbr1l, Lmcd1, Loxhd1, Ltf, Lyzl4, Mafg,
Map2k7, Map3k11, Map3k14, Mapk7, Mapk8ip3, Mapre3, Mark2, Maz, Mbd6, Mcrip2, Mdga1, Mgat5, Micu1, Mindy2, Mink1, Mllt10, Mphosph6, Mrgpre, Msl1, Mtmr2, Nacc1, Nbea, Ncdn, Ncor2, Ndn,
Neurod2, Nkiras2, Nol4l, Npc2, Nrbp1, Nrn1, Nrp2, Ogg1, P4htm, Padi3, Parp10, Pcbp4, Pcif1, Pcyox1l, Pdap1, Pgcka1, Phc2, Phf1, Pip5kl1, Plaur, Plekha4, Plk3, Plpp7, Pnma8a, Pold3,
Ppm1h, Ppp2r5b, Prdm8, Prrg3, Psme3, Psmg1, Ptchd4, Ptgir, Rab5b, Rara, Rarg, Rasgrp2, Rbm14, Rbm39, Rc3h2, Rell2, Rgs16, Rhcg, Rhox2e, Ric8b, Rims3, Rnf186, Rs1, Rspo4, Rundc3a,
Runx3, Sars1, Scamp5, Scn4a, Scn8a, Selenoi, Sema3b, Sema6a, Sema7a, Sh3tc2, Shank3, Shf, Shkbp1, Sinhcaf, Slc12a4, Slc16a13, Slc25a1, Slc30a3, Slc33a1, Slc36a2, Slc43a2, Slc4a8, Smg5, Sntb2, Snx15,
Snx17, Socs1, Spns1, Srebf2, Srf, Srrm4, Sult4a1, Susd4, Synpo, Szrd1, Tamalin, Taok2, Tbc1d10b, Tceanc2, Tcf7, Tex261, Tfdp2, Thsd7b, Thumpd1, Timmdc1, Tmem11, Tmem167b, Tnrc6b, Tspan18, Tspoap1,
Ttc28, Ttl, Ubald1, Uchl1, Usp2, Usp46, Usp5, Uvrag, Vcf1, Vcp, Vipas39, Vps37d, Xpo7, Ypel3, Zbtb39, Zfp385a, Zfp474, Zfp513, Zfp523, Zfp704, Zmynd15
